# hyphal growth: abnormal

Organism: Candida albicans SC5314
Source: Candida Genome Database phenotype annotations

Genes whose perturbation gives this phenotype (106):
- ABG1 (Abg1p): repressible, heterozygous diploid, classical genetics, increased branching frequency under hyphae-inducing conditions PMID:15947201
- ACE2 (DNA-binding transcription factor): null, homozygous diploid, classical genetics PMID:32817109
- ADH1 (Adh1p): null, homozygous diploid, classical genetics, RPMI 1640 medium with 10% FBS, strain CBS562; hyphal hyperelongation with reduced branching PMID:40840579
- AGE3 (Age3p): null, homozygous diploid, classical genetics, serum-containing liquid medium, abnormal hyphal morphology, with many curved or spiral germ tubes and filaments PMID:20700541
- ALS1 (adhesin factor ALS1): null, homozygous diploid, classical genetics PMID:11967069
- APM4 (Apm4p): null, homozygous diploid, classical genetics PMID:30890602
- ASC1 (40S ribosomal protein RACK1): null, homozygous diploid, classical genetics, iquid Lee's, serum-containing, or GlcNAc media, abnormally short hyphal filaments PMID:20929924
- BCY1 (cAMP-dependent protein kinase regulatory subunit): null, heterozygous diploid, classical genetics, liquid GlcNAc-containing or Lee's media PMID:16473139
- BEM1 (phosphatidylinositol-3-phosphate-binding protein): repressible, heterozygous diploid, classical genetics, RPMI 1640 medium plus serum PMID:12366849
- BIG1 (Big1p): null, homozygous diploid, classical genetics, shorter hyphae, but normal yeast-to-hyphae transition PMID:16552067
- BNI1 (formin): null, homozygous diploid, classical genetics, hyphae and germ tubes are swollen and contain multiple microtubule bundles PMID:15914538; null, homozygous diploid, classical genetics, defect in maintenance of polarized hyphal growth; null, homozygous diploid, classical genetics, specific defect in Golgi localization in hyphae PMID:16855023; 1 more
- BUD2 (Bud2p): null, homozygous diploid, classical genetics, decreased hyphal reorientation in response to ridges on substrate or electric field, decreased hypha PMID:18281602
- BUD6 (Bud6p): null, homozygous diploid, classical genetics, broad hyphae, polarization defect PMID:15976451
- CAALFM_C103750WA (uncharacterized protein): null, homozygous diploid, classical genetics, shorter avg hyphal length than wt PMID:38786671
- CAALFM_C302760CA (uncharacterized protein): null, homozygous diploid, classical genetics, serum-containing medium at 37 deg C PMID:19779551
- CAS5 (Cas5p): null, homozygous diploid, classical genetics PMID:34491522
- CAT1 (catalase A): null, heterozygous diploid, classical genetics, reintegrant exhibits phenotype intermediate between homozygous null and wild type with respect to H2 PMID:18791036; null, homozygous diploid, classical genetics, increased induction of hyphal growth in response to H2O2 PMID:18791036
- CCH1 (Cch1p): null, homozygous diploid, classical genetics, abnormal directional growth of hyphae PMID:17275302; null, homozygous diploid, classical genetics, semisolid substrate, decreased hyphal tip oscillation PMID:19154328
- CDC11 (septin): reduction of function, heterozygous diploid, classical genetics, hyphal growth is initiated but not maintained PMID:17765684; reduction of function, heterozygous diploid, classical genetics, S394A mutant displays a defect in maintenance of hyphal growth PMID:17765684
- CDC24 (Rho family guanine nucleotide exchange factor): repressible, heterozygous diploid, classical genetics, solid serum-containing medium, elongated buds, indicating that hyphal growth is induced but not maintained PMID:15755921
- CDC28 (cyclin-dependent serine/threonine-protein kinase): repressible, heterozygous diploid, classical genetics, abnormal hyphal morphology PMID:16710830; repressible, heterozygous diploid, classical genetics, cdc28as mutation causes sensitivity to 1NM-PP1 (ATP analog); inhibition causes wide surface structur PMID:17765684
- CDC42 (Rho family GTPase): activation, heterozygous diploid, classical genetics, multibranched hyphae PMID:12455975; repressible, heterozygous diploid, classical genetics, solid serum-containing medium, elongated buds, indicating that hyphal growth is induced but not maintained PMID:15755921
- CEK1 (mitogen-activated serine/threonine-protein kinase): null, homozygous diploid, classical genetics, solid SLAD medium, decreased and aberrant hyphal growth PMID:9596738
- CHS3 (chitin synthase): null, homozygous diploid, classical genetics, semisolid substrate, increased oscillatory amplitude of hyphal tip oscillation PMID:19154328
- CHS7 (Chs7p): null, homozygous diploid, classical genetics, solid media, curved hyphae with irregular swellings of hyphal wall PMID:16079341
- CHT2 (GPI-linked chitinase CHT2): null, homozygous diploid, classical genetics, serum-containing medium at 37 deg C PMID:19779551
- CLA4 (serine/threonine protein kinase): null, homozygous diploid, classical genetics, clumped and shorter hyphae upon exposure to endothelial cells from human umbilical cord veins PMID:10816502
- CLN3 (cyclin): repressible, heterozygous diploid, classical genetics, liquid serum-containing media or pH 7.0 at 37 deg C, abnormal hyphal morphology PMID:15643064; repressible, heterozygous diploid, classical genetics, abnormal morphology of environmentally induced hyphae PMID:15643065
- CMP1 (calcineurin catalytic subunit A): null, homozygous diploid, classical genetics,  mutant hyphae show impaired membrane integrity PMID:41920808
- CPH1 (homeodomain family transcription factor): null, homozygous diploid, classical genetics, solid SLAD medium, decreased and aberrant hyphal growth PMID:9596738
- CPP1 (tyrosine/serine/threonine protein phosphatase): null, homozygous diploid, classical genetics, solid serum-containing medium at 37 deg C, altered hyphal budding PMID:9398674
- CRK1 (cyclin-dependent serine/threonine protein kinase): null, homozygous diploid, classical genetics, Lee's liquid medium, ph 4.5 at 25 deg C, grows hyphally while wild type is yeast-form under these conditions PMID:12114968
- CRZ1 (DNA-binding transcription factor): null, homozygous diploid, classical genetics, semisolid substrate, decreased hyphal tip oscillation PMID:19154328
- CST20 (mitogen-activated protein kinase kinase kinase kinase): null, homozygous diploid, classical genetics, solid SLAD medium, decreased and aberrant hyphal growth PMID:9596738
- CTA8 (stress-responsive transcription factor): repressible, heterozygous diploid, classical genetics, repressing conditions (doxycycline) PMID:27889440
- DEF1 (Def1p): null, homozygous diploid, classical genetics, unable to produce true hyphae in liquid media and only transiently produced filaments during contact PMID:21512583
- DYN1 (dynein heavy chain): null, homozygous diploid, classical genetics, solid Spider or serum-containing media, or liquid serum-cont PMID:15590831; repressible, heterozygous diploid, classical genetics, defect in nuclear migration into germ tube, hyphae; hyphal growth arrest PMID:15590831
- EFG1 (KilA-N domain-containing central transcriptional regulator EFG1): null, homozygous diploid, classical genetics, YPD plus serum or Lee's media PMID:11595734
- ERG11 (sterol 14-demethylase): gain of function, homozygous diploid, classical genetics, YPD with 20% FBS PMID:36835379
- FAB1 (1-phosphatidylinositol-3-phosphate 5-kinase): repressible, heterozygous diploid, classical genetics, altered branching frequency in hyphae PMID:19040629
- FIG1 (Fig1p): null, homozygous diploid, classical genetics, abnormal directional growth of hyphae PMID:17275302
- GPA2 (guanine nucleotide-binding protein subunit alpha): null, homozygous diploid, classical genetics, defect in embedded hyphal growth is rescued by cAMP, in contrast to a different published gpa2 mutan PMID:15673611
- GPR1 (Gpr1p): null, homozygous diploid, classical genetics, defect in hyphal induction in response to low glucose (also fructose, maltose, sucrose or galactose) PMID:15667329
- HGT12 (Hgt12p): null, homozygous diploid, classical genetics, macrophage engulfment or growth on solid serum-containing me, forms abnormally short hyphae or no hyphae PMID:16084700; null, heterozygous diploid, classical genetics, macrophage engulfment or growth on solid serum-containing me, forms abnormally short hyphae; phenotype is intermediate between homozygous null mutant and wild typ PMID:16084700
- HMA1: null, homozygous diploid, classical genetics, mutant has shortened hyphae PMID:38587411
- HST7 (mitogen-activated protein kinase kinase): null, homozygous diploid, classical genetics, solid Spider medium, peripheral hyphae are not formed PMID:8917572; null, homozygous diploid, classical genetics, solid SLAD medium, decreased and aberrant hyphal growth PMID:9596738
- KEX2 (kexin): null, homozygous diploid, classical genetics, abolished hyphal induction upon phagocytosis by macrophage PMID:12419804
- MDS3 (Mds3p): null, homozygous diploid, systematic mutation set, defective alkaline pH-induced hyphal growth PMID:12524333
- MID1 (Mid1p): null, homozygous diploid, classical genetics, abnormal directional growth of hyphae PMID:17275302; null, homozygous diploid, classical genetics, semisolid substrate, decreased hyphal tip oscillation PMID:19154328; null, homozygous diploid, classical genetics, semisolid substrate, decreased oscillatory amplitude of hyphal tip oscillation PMID:19154328
- MNS1 (mannosyl-oligosaccharide 1,2-alpha-mannosidase): null, heterozygous diploid, classical genetics, semisolid substrate, decreased hyphal tip oscillation PMID:19154328
- MOB2 (Mob2p): null, homozygous diploid, classical genetics, serum-containing medium at 37 deg C PMID:19779551; reduction of function, heterozygous diploid, classical genetics, shorter hyphae with enlarged tips that display activation of cell separation PMID:21593210
- MYO5 (myosin 5): null, homozygous diploid, classical genetics, deletions of various regions of the gene result in null or intermediate phenotypes PMID:15470256
- NBP2 (Nbp2p): null, homozygous diploid, classical genetics, serum-containing or Spider medium, shorter hyphae and multiple germ tubes PMID:20383711
- NOT4 (CCR4-NOT core ubiquitin-protein ligase subunit): null, homozygous diploid, classical genetics, growth in mouse kidney, abnormal hyphal morphology PMID:14702416
- NRG1 (Nrg1p): null, homozygous diploid, classical genetics, 60 ug/ml EVs, mutant does not show inhibition of hyphal growth in response to extracellular vesicles PMID:41516377
- OCH1 (Och1p): null, homozygous diploid, classical genetics, Lee's or RPMI 1640 media, mixed hyphal and pseudohyphal growth in response to hyphal induction by pH or temperature PMID:16263704
- PDE2 (3',5'-cyclic-nucleotide phosphodiesterase): null, homozygous diploid, classical genetics, solid YPD plus serum, Spider, agar-embedded, or GlcNAc media, hyphae exhibit less branching and fewer buds PMID:14523128; null, homozygous diploid, classical genetics, solid media, abolished hyphal to yeast-form switching PMID:14523128
- PEF1: null, homozygous diploid, classical genetics,  mutant hyphae show impaired membrane integrity PMID:41920808
- PEP7 (Pep7p): repressible, heterozygous diploid, classical genetics, altered branching frequency in hyphae PMID:19040629; null, homozygous diploid, classical genetics, defect in hyphal growth on solid media; yeast-form growth (solid Spider), pseudohyphal (solid serum) PMID:17005990
- PGA16 (Pga16p): null, homozygous diploid, classical genetics, fewer secondary hyphae and branches PMID:24610660
- PHR1 (Phr1p): null, homozygous diploid, classical genetics, hyphal-growth inducing conditions, defective hyphal elongation PMID:20430812
- PLD1 (phospholipase D): null, homozygous diploid, classical genetics, increased inhibition of hyphal growth by propranolol PMID:12384374
- PMR1 (Ca(2+)/Mn(2+)-transporting P-type ATPase): null, heterozygous diploid, classical genetics, semisolid substrate, decreased hyphal tip oscillation, and decreased oscillatory wavelength PMID:19154328; null, homozygous diploid, classical genetics, semisolid substrate, abolished hyphal tip oscillation; shorter hyphal and cell length than wild type PMID:19154328
- RAS1 (Ras family GTPase): reduction of function, aneuploid, classical genetics, delayed hyphal induction PMID:21908593
- RAX2 (Rax2p): null, homozygous diploid, classical genetics, curvier hyphae PMID:23608319
- RHO3 (Rho family GTPase): repressible, heterozygous diploid, classical genetics, hyphal tips are swollen soon after germ tube formation PMID:17351079
- RIM13 (Rim13p): null, homozygous diploid, systematic mutation set, defective alkaline ph-induced hyphal growth PMID:12524333
- RIM21 (Rim21p): null, homozygous diploid, classical genetics, M199 medium, pH 7.5 PMID:19230847
- RSR1 (Ras family GTPase): null, homozygous diploid, classical genetics, decreased hyphal reorientation in response to ridges on substrate or electric field, decreased hypha PMID:18281602; null, homozygous diploid, classical genetics, hyphal growth under noninducing conditions PMID:9308185; null, homozygous diploid, classical genetics, apparent loss of apical dominance leads to hyperbranching and bursting PMID:33051364
- SAC1 (phosphatidylinositol-3-phosphatase): null, homozygous diploid, classical genetics, liquid RPMI-1640 medium, defect in hyphal elongation PMID:25575432
- SEC15 (Rab GTPase-binding exocyst subunit): repressible, heterozygous diploid, classical genetics, repressible conditions (glucose media), short hyphae, decreased germ tube formation PMID:27225289
- SEC2 (guanine nucleotide exchange factor): reduction of function, heterozygous diploid, classical genetics, mutant unable to form normal hyphae PMID:20639857
- SEC9 (Sec9p): repressible, heterozygous diploid, classical genetics, repressing conditions (doxycycline) PMID:24911595
- SEP7 (septin): null, homozygous diploid, classical genetics, cell separation occurs during hyphal growth PMID:18234840
- SFL1 (Sfl1p): reduction of function, homozygous diploid, classical genetics PMID:41504448; null, homozygous diploid, classical genetics, attenuated response to dodecanol on hypha-inducing medium PMID:21666074
- SHE3 (She3p): null, homozygous diploid, classical genetics, serum-containing or Spider media PMID:19779551
- SKO1 (Sko1p): null, homozygous diploid, classical genetics, 60 ug/ml EVs, mutant does not show inhibition of hyphal growth in response to extracellular vesicles PMID:41516377
- SLA1 (cytoskeletal protein-binding protein): null, homozygous diploid, classical genetics, serum-containing or Spider medium, shorter hyphae PMID:20383711
- SLA2 (Sla2p): null, homozygous diploid, systematic mutation set, defective alkaline pH-induced hyphal growth PMID:12524333
- SMF13: null, homozygous diploid, classical genetics, shorter hyphae with abnormal morphology PMID:37363924
- SMT3 (SUMO family protein): null, homozygous diploid, classical genetics, 10% serum at 37 degrees C, unable to form true hyphae PMID:21209325
- SNF5 (Snf5p): null, homozygous diploid, classical genetics, hypha formation visualized after 4 hr of growth in Spider me, deletion mutant has a severe defect in hyphal morphogenesis PMID:22359502
- SPA2 (Spa2p): null, homozygous diploid, classical genetics, liquid media, hyphae are thicker and more curved than wild-type hyphae PMID:12940995
- SSO2 (syntaxin): repressible, heterozygous diploid, classical genetics, repressing conditions (doxycycline) PMID:24911595
- SUR7 (Sur7p): null, homozygous diploid, classical genetics, yeast cells and hyphae with aberrant morphology and branching PMID:20433738; null, homozygous diploid, classical genetics, liquid serum or GlcNAc media, abnormal morphology of cells responding to hyphal induction conditions PMID:18799621
- TEC1 (transcription factor TEC1): null, homozygous diploid, classical genetics, mutant cells exhibit a defect in hyphal formation in mixed biofilms composed of wild-type and mutant PMID:15964282
- TOR1 (phosphatidylinositol kinase-related protein kinase): reduction of function, heterozygous diploid, classical genetics, repressing conditions (+doxycycline) PMID:35687592
- TPD3 (protein phosphatase 2A structural subunit): null, homozygous diploid, classical genetics PMID:26991697
- TPK1 (cAMP-dependent protein kinase catalytic subunit TPK1): overexpression, heterozygous diploid, classical genetics, SCAA medium, hyphal growth occurs in non-inducing conditions PMID:11886556
- TPK2 (cAMP-dependent protein kinase catalytic subunit): overexpression, heterozygous diploid, classical genetics, hyphal growth occurs in non-inducing SCAA medium PMID:11886556; null, homozygous diploid, classical genetics, FaDu or OKF6/TERT-2 epithelial cells, hyphae are short PMID:15760450; null, homozygous diploid, classical genetics, Spider medium, delayed hyphal development PMID:10652099
- TPS1 (alpha,alpha-trehalose-phosphate synthase (UDP-forming) TPS1): null, homozygous diploid, classical genetics, carbon-source dependent defect in growth or hyphal induction on glucose or fructose media; mutant ca PMID:10577485
- TPS2 (trehalose-phosphatase): null, homozygous diploid, classical genetics, Spider medium, hyphal growth is delayed PMID:11988502
- UEC1 (Uec1p): null, homozygous diploid, classical genetics, hyphae are thicker than wild-type PMID:19700637
- UME6 (Zn(II)2Cys6 transcription factor UME6): overexpression, heterozygous diploid, classical genetics, complete transition to hyphal growth in the absence of hyphae-inducing conditions PMID:19116272
- VAC7 (Vac7p): repressible, heterozygous diploid, classical genetics, altered branching frequency in hyphae PMID:19040629
- VAC8 (protein anchor): null, homozygous diploid, classical genetics, increased hyphal branching PMID:16467476; repressible, heterozygous diploid, classical genetics, altered branching frequency in hyphae PMID:19040629
- VAM3 (SNAP receptor): repressible, heterozygous diploid, classical genetics, altered branching frequency in hyphae PMID:19040629
- VAM6: null, homozygous diploid, classical genetics, hyphal length defect more severe on solid than liquid medium, average hyphal length 40-60% shorter than wild type PMID:38755250
- VPS11 (tethering complex subunit): reduction of function, heterozygous diploid, classical genetics, solid serum-containing medium, hyphae are slow-growing and short PMID:16215175
- VPS16 (tethering complex subunit): repressible, heterozygous diploid, classical genetics, altered branching frequency in hyphae PMID:19040629
- VPS34 (phosphatidylinositol 3-kinase): reduction of function, heterozygous diploid, classical genetics, various media, homozygous VPS34TOR allele; delayed or abolished hyphal growth PMID:15632428
- VPS41 (Vps41p): repressible, heterozygous diploid, classical genetics, altered branching frequency in hyphae PMID:19040629; null, homozygous diploid, classical genetics, hyphal length defect more severe on solid than liquid medium, average hyphal length 40-60% shorter than wild type PMID:38755250
- VPS51 (Vps51p): null, homozygous diploid, classical genetics, contact with oral epithelial cells, vascular endothelial cel, produces short and unbranched hyphae PMID:19700637
- YCK2 (serine/threonine protein kinase): null, homozygous diploid, classical genetics, contact with oral epithelial cells, vascular endothelial cel, produces multiple short hyphae PMID:19700637
- YKT6 (palmitoyltransferase): repressible, heterozygous diploid, classical genetics, altered branching frequency in hyphae PMID:19040629
- YPT72 (Rab family GTPase): null, homozygous diploid, classical genetics, hyphal length defect more severe on solid than liquid medium, average hyphal length 40-60% shorter than wild type PMID:38755250

Further genes annotated to more specific terms (1):
TSA1

Child terms with annotated genes: hyphal growth: abnormal (hydrogen peroxide) (2)
